microRNA set: cellular response to type II interferon (GO:0071346)
Species: Rattus norvegicus
Database: miEAA, GO Annotations indirect mature

microRNAs (31):
- rno-miR-27b-3p
- rno-miR-181c-5p
- rno-miR-18a-5p
- rno-miR-185-5p
- rno-miR-21-5p
- rno-miR-344b-1-3p
- rno-let-7a-5p
- rno-miR-144-3p
- rno-miR-27a-3p
- rno-miR-99b-5p
- rno-miR-223-3p
- rno-miR-383-5p
- rno-let-7d-3p
- rno-miR-92a-3p
- rno-miR-221-5p
- rno-miR-320-3p
- rno-miR-100-5p
- rno-miR-378a-5p
- rno-miR-138-5p
- rno-miR-382-5p
- rno-miR-30a-3p
- rno-miR-30c-1-3p
- rno-let-7c-5p
- rno-miR-181d-3p
- rno-let-7i-5p
- rno-miR-1-3p
- rno-let-7b-5p
- rno-miR-199a-5p
- rno-miR-190a-5p
- rno-miR-99a-5p
- rno-miR-129-5p
